Set: Synovial sarcoma
Species: Homo sapiens
Database: Enrichr library Jensen DISEASES
Set type: genes associated with a disease
Resource: http://diseases.jensenlab.org/

Genes (25):
- TBC1D25 (TBC1 domain family member 25)
- SSX4 (SSX family member 4)
- HSA-MIR-500B-3P
- TLE1 (TLE family member 1, transcriptional corepressor)
- CCNB3 (cyclin B3)
- RSPH6A (radial spoke head 6 homolog A)
- KLHL34 (kelch like family member 34)
- ZNF182 (zinc finger protein 182)
- SSX3 (SSX family member 3)
- SS18L2 (SS18 like 2)
- PWWP3B (PWWP domain containing 3B)
- HEATR3 (HEAT repeat containing 3)
- ZNF81 (zinc finger protein 81)
- MYOG (myogenin)
- ZNF41 (zinc finger protein 41)
- CREB3L2 (cAMP responsive element binding protein 3 like 2)
- SSX2B (SSX family member 2B)
- SSX2IP (SSX family member 2 interacting protein)
- SSX5 (SSX family member 5)
- RASAL3 (RAS protein activator like 3)
- ANO1 (anoctamin 1)
- SSX1 (SSX family member 1)
- SS18 (SS18 subunit of BAF chromatin remodeling complex)
- SSX4B (SSX family member 4B)
- SS18L1 (SS18L1 subunit of BAF chromatin remodeling complex)
